neuroblast migration
Bos taurus, Gene Ontology annotations

The orderly movement of a neuroblast from one site to another, often during the development of a multicellular organism or multicellular structure. A neuroblast is any cell that will divide and give rise to a neuron.

Identifier: GO:0097402
Parent terms: is a cell migration
Aspect: biological process
Evidence codes: IEA electronic annotation

Genes annotated directly (1):
- SIX3 (SIX homeobox 3): involved in, IEA
